GO term: uniplex complex
Species: Canis lupus familiaris
Database: Gene Ontology annotations
Description: A calcium channel complex in the mitochondrial inner membrane capable of highly-selective calcium channel activity. Its components include the EF-hand-containing proteins mitochondrial calcium uptake 1 (MICU1) and MICU2, the pore-forming subunit mitochondrial calcium uniporter (MCU) and its paralog MCUb, and the MCU regulator EMRE.
Identifier: GO:1990246
Synonyms: mitochondrial uniporter complex; mitochondrial uniporter holocomplex
Parent terms: is a calcium channel complex; is a inner mitochondrial membrane protein complex
Aspect: cellular component
Evidence codes: IBA biological aspect of ancestor; IEA electronic annotation

Genes annotated directly (1):
- SMDT1 (single-pass membrane protein with aspartate rich tail 1): part of, IEA; IBA

Genes annotated directly: part of, IBA; IEA (5):
MICU2, MCUB, MICU1, MCU, MICU3
